Relations of Homo sapiens RBM17 in curated interaction databases, through Pathway Commons

RBM17 interacts with ACTA2 (IntAct/BioGRID) [PMID 28514442, 33961781]; ACTBL2 (IntAct/BioGRID) [PMID 28514442]; ACTC1 (BioGRID) [PMID 30890647]; ALYREF (IntAct/BioGRID) [PMID 30833792]; APBB1 (BioGRID) [PMID 16055720]; AR (IntAct/BioGRID) [PMID 33640491]; ATF1 (BioGRID) [PMID 29884807]; ATXN1 (IntAct/DIP) [PMID 18337722]; BARD1 (BioGRID) [PMID 22990118]; BMI1 (IntAct) [PMID 34316702]; BRD4 (BioGRID) [PMID 32416067]; C6orf47 (IntAct) [PMID 37219487]; CALR (IntAct) [PMID 32814053]; CASP8 (IntAct) [PMID 34591642]; CCAR1 (BioGRID) [PMID 35271311]; CCDC170 (IntAct/BioGRID) [PMID 32296183]; CCHCR1 (IntAct/BioGRID) [PMID 25416956, 29892012, 31515488, 32296183]; CCNF (BioGRID) [PMID 36114006]; CDC5L (IntAct/BioGRID) [PMID 20467437, 29395067]; CDCA5 (BioGRID) [PMID 31010829]; CDK2 (BioGRID) [PMID 21319273]; CEP55 (IntAct/BioGRID) [PMID 25416956, 31515488, 32296183]; CFTR (IntAct) [PMID 36012204]; CHD3 (BioGRID) [PMID 28977666]; CHD4 (BioGRID) [PMID 28977666].
RBM17 interacts with CHERP (IntAct/BioGRID/HPRD) [PMID 12234937, 28514442, 33961781, 35271311, 35831314]; CIC (BioGRID) [PMID 29844126]; CIT (BioGRID) [PMID 31586073]; COMMD1 (BioGRID) [PMID 35271311]; COMMD2 (BioGRID) [PMID 35271311]; COMMD4 (BioGRID) [PMID 35271311]; COMMD6 (BioGRID) [PMID 35271311]; CSNK2A1 (IntAct/BioGRID) [PMID 22113938]; CSNK2B (BioGRID) [PMID 35271311]; CTBP1 (IntAct) [PMID 31041561]; CTNNB1 (BioGRID) [PMID 27684187]; CUL3 (IntAct/BioGRID) [PMID 21145461]; CWC15 (IntAct/BioGRID) [PMID 22365833]; CYLD (BioGRID) [PMID 27591049]; DDRGK1 (BioGRID) [PMID 32807901]; DDX21 (BioGRID) [PMID 35271311]; DDX23 (BioGRID) [PMID 34079125]; DDX39B (BioGRID) [PMID 27684187]; DDX41 (IntAct) [PMID 25920683]; DDX42 (BioGRID) [PMID 35271311]; DDX46 (BioGRID) [PMID 35831314]; DHX15 (IntAct/BioGRID/HPRD) [PMID 12234937, 22365833, 25416956, 29021621, 32296183, 35271311 and 1 more]; DHX8 (BioGRID) [PMID 34079125]; DHX9 (BioGRID) [PMID 35271311]; DKC1 (BioGRID) [PMID 35271311].
RBM17 interacts with DLST (IntAct) [PMID 32814053]; DNAJC8 (BioGRID/HPRD) [PMID 12234937, 35271311, 35831314]; DPPA4 (BioGRID) [PMID 26687479]; E2F1 (IntAct) [PMID 34591642]; ECT2 (BioGRID) [PMID 31586073]; ELAVL1 (BioGRID) [PMID 19322201]; EMC2 (IntAct/BioGRID) [PMID 26496610]; EP300 (BioGRID) [PMID 33742100]; ESR2 (BioGRID) [PMID 29509190]; FAM9B (IntAct/BioGRID) [PMID 25416956]; FOXA1 (BioGRID) [PMID 27926873]; FUS (BioGRID) [PMID 29884807]; FZR1 (BioGRID) [PMID 33306668]; GNL3 (BioGRID) [PMID 35271311]; GOLGA2 (IntAct/BioGRID) [PMID 21516116, 25416956, 31515488, 32296183]; GPATCH11 (IntAct/BioGRID) [PMID 28514442, 33961781, 35271311]; H3C1 (BioGRID) [PMID 26527279]; H3C10 (BioGRID) [PMID 26527279]; H3C11 (BioGRID) [PMID 26527279]; H3C12 (BioGRID) [PMID 26527279]; H3C2 (BioGRID) [PMID 26527279]; H3C3 (BioGRID) [PMID 26527279]; H3C4 (BioGRID) [PMID 26527279]; H3C6 (BioGRID) [PMID 26527279]; H3C7 (BioGRID) [PMID 26527279].
RBM17 interacts with H3C8 (BioGRID) [PMID 26527279]; H4C1 (BioGRID) [PMID 30804502]; H4C11 (BioGRID) [PMID 30804502]; H4C12 (BioGRID) [PMID 30804502]; H4C13 (BioGRID) [PMID 30804502]; H4C14 (BioGRID) [PMID 30804502]; H4C15 (BioGRID) [PMID 30804502]; H4C16 (BioGRID) [PMID 30804502]; H4C2 (BioGRID) [PMID 30804502]; H4C3 (BioGRID) [PMID 30804502]; H4C4 (BioGRID) [PMID 30804502]; H4C5 (BioGRID) [PMID 30804502]; H4C6 (BioGRID) [PMID 30804502]; H4C8 (BioGRID) [PMID 30804502]; H4C9 (BioGRID) [PMID 30804502]; HBS1L (HPRD) [PMID 12234937]; HDLBP (BioGRID) [PMID 36244648]; HINFP (BioGRID) [PMID 17577209]; HMG20B (BioGRID) [PMID 35831314]; HNRNPL (BioGRID) [PMID 35271311]; HSF2BP (IntAct/BioGRID) [PMID 32296183]; HSPA1A (BioGRID) [PMID 32687490]; HSPA1B (BioGRID) [PMID 32687490]; HSPA7 (BioGRID) [PMID 32687490]; HSPA8 (BioGRID) [PMID 35271311].
RBM17 interacts with HSPD1 (BioGRID/HPRD) [PMID 12234937, 35831314]; IFITM3 (HPRD) [PMID 12234937]; IQCN (IntAct/BioGRID) [PMID 25416956]; JUN (IntAct) [PMID 25609649]; KDM4D (IntAct/BioGRID) [PMID 24981860]; KIF14 (BioGRID) [PMID 31586073]; KIF20A (BioGRID) [PMID 31586073]; KIF23 (BioGRID) [PMID 31586073]; LATS1 (BioGRID) [PMID 35941108]; LIN28A (IntAct/BioGRID) [PMID 33961781, 34816099]; LNX2 (BioGRID) [PMID 21516116]; LRRK2 (IntAct) [PMID 31046837]; MAB21L2 (IntAct/BioGRID) [PMID 30833792]; MDC1 (BioGRID) [PMID 22990118, 30179224]; MEN1 (BioGRID) [PMID 35850772]; MFAP1 (BioGRID) [PMID 35271311]; MIR106B (BioGRID) [PMID 28431233]; MIR107 (BioGRID) [PMID 28431233]; MIR128-1 (BioGRID) [PMID 28431233]; MIR155 (BioGRID) [PMID 28431233]; MIR21 (BioGRID) [PMID 28431233]; MIR25 (BioGRID) [PMID 28431233]; MIRLET7A2 (BioGRID) [PMID 28431233]; MIRLET7G (BioGRID) [PMID 28431233]; MIRLET7I (BioGRID) [PMID 28431233].
RBM17 interacts with MKI67 (IntAct/BioGRID) [PMID 26949251]; MMGT1 (IntAct/BioGRID) [PMID 26496610]; MYC (BioGRID) [PMID 35013218]; MYCN (BioGRID) [PMID 35013218]; MYO1C (IntAct/BioGRID) [PMID 26496610]; NAA40 (BioGRID) [PMID 33916271]; NANOG (BioGRID) [PMID 26687479]; NEK4 (IntAct/BioGRID) [PMID 25798074]; NEK7 (IntAct) [PMID 32814053]; NLRP7 (BioGRID) [PMID 33838681]; NRG1 (HPRD) [PMID 12234937]; OASL (IntAct/BioGRID) [PMID 30833792]; OBSL1 (BioGRID) [PMID 24711643]; ODF2 (IntAct) [PMID 35709258]; OGT (BioGRID) [PMID 32994395]; PAGE4 (BioGRID) [PMID 32698014]; PCBP1 (BioGRID) [PMID 27684187]; PCNP (BioGRID) [PMID 35271311]; PECAM1 (IntAct) [PMID 32814053]; PHF5A (BioGRID/HPRD) [PMID 12234937, 35831314]; PLEKHA4 (BioGRID) [PMID 31091453]; POU5F1 (BioGRID) [PMID 26687479]; PPIE (BioGRID) [PMID 27684187]; PPP1CC (BioGRID) [PMID 30344098]; PPP1R12C (IntAct/BioGRID) [PMID 25416956, 32296183].
RBM17 interacts with PPP3CB (IntAct/BioGRID) [PMID 26496610]; PRC1 (BioGRID) [PMID 31586073, 34133714]; PRKN (BioGRID) [PMID 35987950]; PRMT1 (BioGRID) [PMID 34728620]; PRPF3 (BioGRID) [PMID 35271311]; PUF60 (BioGRID) [PMID 35831314]; QRICH1 (IntAct/BioGRID) [PMID 25416956, 31515488]; RAD18 (BioGRID) [PMID 31076518]; RAF1 (BioGRID) [PMID 36244648]; RANBP2 (BioGRID) [PMID 35271311]; RBFOX2 (BioGRID) [PMID 34133714]; RBM10 (IntAct/BioGRID) [PMID 28514442]; RBM5 (IntAct/BioGRID) [PMID 28514442, 33961781]; RICTOR (BioGRID) [PMID 35973513]; RPL35 (BioGRID) [PMID 33961781]; RPS10 (BioGRID) [PMID 33961781]; RPS19 (BioGRID) [PMID 33961781]; RPS2 (BioGRID) [PMID 33961781]; RPS3 (BioGRID) [PMID 33961781]; RSL1D1 (BioGRID) [PMID 35271311]; SAP30BP (IntAct/BioGRID) [PMID 22365833]; SART1 (BioGRID) [PMID 35271311]; SAT1 (IntAct/BioGRID/HPRD) [PMID 16189514, 21516116, 25416956, 31515488, 32296183]; SCARB2 (IntAct/BioGRID) [PMID 30833792]; SCHIP1 (IntAct) [PMID 20195357].
RBM17 interacts with SF1 (IntAct/DIP/BioGRID) [PMID 17589525, 22365833, 26420826, 32296183]; SF3A1 (IntAct/BioGRID/HPRD) [PMID 12234937, 24981860, 28514442, 33961781, 35271311, 35831314]; SF3A2 (IntAct/BioGRID/HPRD) [PMID 12234937, 17332742, 28514442, 33961781, 35831314]; SF3A3 (IntAct/BioGRID) [PMID 24981860, 28514442, 33961781, 35271311, 35831314]; SF3B1 (IntAct/DIP/BioGRID/HPRD) [PMID 12234937, 17589525, 22365833, 28514442, 33961781, 35271311 and 2 more]; SF3B2 (IntAct/BioGRID) [PMID 28514442, 33961781, 35271311, 35831314]; SF3B3 (BioGRID/HPRD) [PMID 12234937, 35271311, 35831314]; SF3B4 (BioGRID/HPRD) [PMID 12234937, 35271311, 35831314]; SF3B5 (BioGRID/HPRD) [PMID 12234937, 35831314]; SF3B6 (BioGRID/HPRD) [PMID 12234937, 35831314]; SFSWAP (IntAct/BioGRID) [PMID 28514442, 33961781]; SMNDC1 (BioGRID/HPRD) [PMID 12234937, 35831314]; SMURF1 (BioGRID) [PMID 23184937]; SNAI1 (BioGRID) [PMID 29331416]; SNIP1 (BioGRID) [PMID 30404004]; SNRNP40 (BioGRID) [PMID 37689310]; SNRNP70 (BioGRID) [PMID 29802200]; SNRPA1 (BioGRID/HPRD) [PMID 12234937, 24981860, 33961781, 35271311, 35831314]; SNRPB (BioGRID/HPRD) [PMID 12234937, 35831314]; SNRPB2 (BioGRID/HPRD) [PMID 12234937, 33961781, 35271311, 35831314]; SNRPD1 (BioGRID/HPRD) [PMID 12234937, 35271311, 35831314]; SNRPD2 (BioGRID/HPRD) [PMID 12234937, 35271311, 35831314]; SNRPD3 (BioGRID/HPRD) [PMID 12234937, 35831314]; SNRPE (BioGRID/HPRD) [PMID 12234937, 33961781, 35831314]; SNRPF (BioGRID) [PMID 33961781, 35271311].
RBM17 interacts with SNRPG (BioGRID/HPRD) [PMID 12234937, 33961781]; SNW1 (IntAct/BioGRID) [PMID 20467437]; SON (BioGRID) [PMID 26344197]; SRPK2 (IntAct/BioGRID) [PMID 32707033]; SRPK3 (IntAct/BioGRID) [PMID 32707033]; SRSF1 (BioGRID/HPRD) [PMID 12234937, 35831314]; STAU1 (BioGRID) [PMID 36232890]; SUGP1 (IntAct/BioGRID) [PMID 22365833, 35271311]; TAF15 (BioGRID) [PMID 29884807]; TNS3 (IntAct) [PMID 37219487]; TOLLIP (BioGRID) [PMID 33545068]; TRAP1 (BioGRID/HPRD) [PMID 12234937, 35831314]; TRIM67 (BioGRID) [PMID 36215168]; TRIR (BioGRID) [PMID 35271311]; TUBA3C (BioGRID) [PMID 33961781]; U2AF2 (IntAct/DIP/BioGRID) [PMID 17589525, 35831314]; U2SURP (IntAct/BioGRID/HPRD) [PMID 12234937, 22365833, 24981860, 28514442, 33961781, 35271311 and 1 more]; UBE2O (BioGRID) [PMID 36273042]; UFL1 (BioGRID) [PMID 32807901]; WDFY2 (IntAct/BioGRID) [PMID 26186194, 28514442]; WFS1 (IntAct) [PMID 32814053]; WWP2 (BioGRID) [PMID 31048545]; XPO1 (BioGRID) [PMID 26673895]; XRCC3 (IntAct/BioGRID) [PMID 26496610]; YES1 (IntAct/BioGRID) [PMID 31980649].
RBM17 interacts with ZC3H18 (BioGRID) [PMID 29298432]; ZRANB1 (BioGRID) [PMID 35944360]; ZRSR2 (IntAct/BioGRID) [PMID 26186194, 28514442, 33961781]; ZRSR2P1 (IntAct/BioGRID) [PMID 28514442, 33961781].
RBM17 is in a complex with ACIN1 (CORUM) [PMID 12226669]; ALYREF (CORUM) [PMID 12226669]; AQR (CORUM) [PMID 12226669]; BCAS2 (CORUM) [PMID 12226669]; BUD13 (CORUM) [PMID 12226669]; BUD31 (CORUM) [PMID 12226669]; CACTIN (CORUM) [PMID 12226669]; CD2BP2 (CORUM) [PMID 12226669]; CDC40 (CORUM) [PMID 12226669]; CDC5L (CORUM) [PMID 12226669]; CDK12 (CORUM) [PMID 12226669]; CFAP20 (CORUM) [PMID 12226669]; CHERP (CORUM) [PMID 12234937]; CIRBP (CORUM) [PMID 12226669]; CPSF6 (CORUM) [PMID 12226669]; CRNKL1 (CORUM) [PMID 12226669]; CTNNBL1 (CORUM) [PMID 12226669]; CWC15 (CORUM) [PMID 12226669]; CWC22 (CORUM) [PMID 12226669]; DDX17 (CORUM) [PMID 12226669]; DDX23 (CORUM) [PMID 12226669]; DDX39B (CORUM) [PMID 12226669]; DDX3X (CORUM) [PMID 12226669]; DDX41 (CORUM) [PMID 12226669]; DDX46 (CORUM) [PMID 12226669, 12234937].
RBM17 is in a complex with DDX5 (CORUM) [PMID 12226669]; DHX15 (CORUM) [PMID 12226669, 12234937]; DHX16 (CORUM) [PMID 12226669]; DHX38 (CORUM) [PMID 12226669]; DHX8 (CORUM) [PMID 12226669]; DHX9 (CORUM) [PMID 12226669]; DNAJC8 (CORUM) [PMID 12226669, 12234937]; EFTUD2 (CORUM) [PMID 12226669]; EIF4A3 (CORUM) [PMID 12226669]; ESS2 (CORUM) [PMID 12226669]; HMG20B (CORUM) [PMID 12234937]; HSPD1 (CORUM) [PMID 12234937]; HTATSF1 (CORUM) [PMID 12226669]; IGF2BP3 (CORUM) [PMID 12226669]; IK (CORUM) [PMID 12226669]; ISY1 (CORUM) [PMID 12226669]; LSM2 (CORUM) [PMID 12226669]; LSM3 (CORUM) [PMID 12226669]; LSM4 (CORUM) [PMID 12226669]; LSM6 (CORUM) [PMID 12226669]; LSM7 (CORUM) [PMID 12226669]; LUC7L3 (CORUM) [PMID 12226669]; MAGOH (CORUM) [PMID 12226669]; MFAP1 (CORUM) [PMID 12226669]; MOV10 (CORUM) [PMID 12226669].
RBM17 is in a complex with MTREX (CORUM) [PMID 12226669]; NCBP1 (CORUM) [PMID 12226669]; NCBP2 (CORUM) [PMID 12226669]; NUDT21 (CORUM) [PMID 12226669]; PABPC1 (CORUM) [PMID 12226669]; PAXBP1 (CORUM) [PMID 12226669]; PHF5A (CORUM) [PMID 12234937]; PLRG1 (CORUM) [PMID 12226669]; PPIE (CORUM) [PMID 12226669]; PPIH (CORUM) [PMID 12226669]; PPIL1 (CORUM) [PMID 12226669]; PPIL2 (CORUM) [PMID 12226669]; PPIL3 (CORUM) [PMID 12226669]; PPM1G (CORUM) [PMID 12226669]; PPWD1 (CORUM) [PMID 12226669]; PRP4K (CORUM) [PMID 12226669]; PRPF18 (CORUM) [PMID 12226669]; PRPF19 (CORUM) [PMID 12226669]; PRPF3 (CORUM) [PMID 12226669]; PRPF31 (CORUM) [PMID 12226669]; PRPF4 (CORUM) [PMID 12226669]; PRPF40A (CORUM) [PMID 12226669]; PRPF6 (CORUM) [PMID 12226669]; PRPF8 (CORUM) [PMID 12226669]; PUF60 (CORUM) [PMID 12226669, 12234937].
RBM17 is in a complex with RBM15 (CORUM) [PMID 12226669]; RBM22 (CORUM) [PMID 12226669]; RBM25 (CORUM) [PMID 12226669]; RBM39 (CORUM) [PMID 12226669]; RBM8A (CORUM) [PMID 12226669]; RNPS1 (CORUM) [PMID 12226669]; SART1 (CORUM) [PMID 12226669]; SF1 (CORUM) [PMID 12226669]; SF3A1 (CORUM) [PMID 12226669, 12234937]; SF3A2 (CORUM) [PMID 12226669, 12234937]; SF3A3 (CORUM) [PMID 12226669, 12234937]; SF3B1 (CORUM) [PMID 12226669, 12234937]; SF3B2 (CORUM) [PMID 12226669, 12234937]; SF3B3 (CORUM) [PMID 12226669, 12234937]; SF3B4 (CORUM) [PMID 12226669, 12234937]; SF3B5 (CORUM) [PMID 12234937]; SF3B6 (CORUM) [PMID 12226669, 12234937]; SLU7 (CORUM) [PMID 12226669]; SMNDC1 (CORUM) [PMID 12226669, 12234937]; SMU1 (CORUM) [PMID 12226669]; SNRNP200 (CORUM) [PMID 12226669]; SNRNP27 (CORUM) [PMID 12226669]; SNRNP40 (CORUM) [PMID 12226669]; SNRNP70 (CORUM) [PMID 12226669]; SNRPA (CORUM) [PMID 12226669].
RBM17 is in a complex with SNRPA1 (CORUM) [PMID 12226669, 12234937]; SNRPB (CORUM) [PMID 12226669, 12234937]; SNRPB2 (CORUM) [PMID 12226669, 12234937]; SNRPC (CORUM) [PMID 12226669]; SNRPD1 (CORUM) [PMID 12226669, 12234937]; SNRPD2 (CORUM) [PMID 12226669, 12234937]; SNRPD3 (CORUM) [PMID 12226669, 12234937]; SNRPE (CORUM) [PMID 12226669, 12234937]; SNRPF (CORUM) [PMID 12226669, 12234937]; SNRPG (CORUM) [PMID 12226669, 12234937]; SNU13 (CORUM) [PMID 12226669]; SNW1 (CORUM) [PMID 12226669]; SPEN (CORUM) [PMID 12226669]; SRRM1 (CORUM) [PMID 12226669]; SRRM2 (CORUM) [PMID 12226669]; SRRT (CORUM) [PMID 12226669]; SRSF1 (CORUM) [PMID 12226669, 12234937]; SRSF11 (CORUM) [PMID 12226669]; SRSF2 (CORUM) [PMID 12226669]; SRSF3 (CORUM) [PMID 12226669]; SRSF4 (CORUM) [PMID 12226669]; SRSF5 (CORUM) [PMID 12226669]; SRSF6 (CORUM) [PMID 12226669]; SRSF7 (CORUM) [PMID 12226669]; SRSF9 (CORUM) [PMID 12226669].
RBM17 is in a complex with SYF2 (CORUM) [PMID 12226669]; TCERG1 (CORUM) [PMID 12226669]; TFIP11 (CORUM) [PMID 12226669]; THOC1 (CORUM) [PMID 12226669]; THOC2 (CORUM) [PMID 12226669]; THOC3 (CORUM) [PMID 12226669]; THOC5 (CORUM) [PMID 12226669]; THOC6 (CORUM) [PMID 12226669]; THOC7 (CORUM) [PMID 12226669]; TRA2B (CORUM) [PMID 12226669]; TRAP1 (CORUM) [PMID 12234937]; TRIR (CORUM) [PMID 12226669]; TXNL4A (CORUM) [PMID 12226669]; U2AF1 (CORUM) [PMID 12226669, 12234937]; U2AF2 (CORUM) [PMID 12226669, 12234937]; U2SURP (CORUM) [PMID 12226669, 12234937]; USP39 (CORUM) [PMID 12226669]; VIRMA (CORUM) [PMID 12226669]; WBP11 (CORUM) [PMID 12226669]; WTAP (CORUM) [PMID 12226669]; XAB2 (CORUM) [PMID 12226669]; ZNF207 (CORUM) [PMID 12226669].